Organism: Homo sapiens
Source: DSigDB
Evidence: text mining of abstracts

Genes named with it (1):
- KCNH2 (potassium voltage-gated channel subfamily H member 2): PMID 24830940, 24475014, 23702537, 21491454, 22856456, 20599524

Compound: Dofetilide
